Organism: Bos taurus
Source: Gene Ontology annotations
Aspect: molecular function
Evidence codes: IEA electronic annotation; ISS sequence or structural similarity

Genes annotated directly (1):
- CHI3L1 (chitinase 3 like 1): enables, IEA; ISS

Genes annotated directly: enables, IEA (8):
- CHI3L2 (chitinase 3 like 2)
- CHIA (chitinase acidic)
- CHID1 (chitinase domain containing 1)
- CTBS (chitobiase)
- F1MVE6
- FIBCD1 (fibrinogen C domain containing 1)
- LOC100138271 (oviduct-specific glycoprotein-like)
- OVGP1 (oviductal glycoprotein 1)

GO term: chitin binding
Binding to chitin, a linear polysaccharide consisting of beta-(1->4)-linked N-acetyl-D-glucosamine residues.
Identifier: GO:0008061
Parent terms: is a carbohydrate derivative binding
